Organism: Danio rerio
Source: Gene Ontology annotations
Aspect: biological process
Evidence codes: IBA biological aspect of ancestor

Genes annotated directly: involved in, IBA (5):
- nup188 (nucleoporin 188)
- rae1 (ribonucleic acid export 1)
- nup153 (nucleoporin 153)
- pom121 (POM121 transmembrane nucleoporin)
- nup98 (nucleoporin 98 and 96 precursor)

Further genes annotated to more specific terms (30):
ddx39aa, ddx39b, eif4ea, eny2, gle1, iws1, mcm3ap, ncbp2, nup107, nup133, nup214, nup85, nup88, nup93, nxf1a, nxf1b, nxt2, pcid2, poldip3, ran, si:dkey-17o15.2, thoc1, thoc2, thoc5, thoc6,
thoc7, tpra, tprb, xpot, zc3h11a

GO term: RNA export from nucleus
The directed movement of RNA from the nucleus to the cytoplasm.
Identifier: GO:0006405
Synonyms: RNA export from cell nucleus; RNA export out of nucleus; RNA transport from nucleus to cytoplasm; RNA-nucleus export
Parent terms: is a RNA transport; is a nuclear export
Child terms with annotated genes: mRNA export from nucleus (29); snRNA export from nucleus (1); tRNA export from nucleus (1)
